Organism: Homo sapiens
Source: miEAA, miRWalk GO mature

microRNAs (6):
hsa-miR-124-3p, hsa-miR-132-3p, hsa-miR-155-5p, hsa-miR-181a-5p, hsa-miR-183-5p, hsa-miR-335-5p

microRNA set: GO0007143 female meiosis
